Organism: Homo sapiens
Source: ChEA3, ENCODE ChIP-seq library
Content: genes bound by the factor in one ENCODE ChIP-seq experiment

Putative targets (1096):
AAMP, AARS1, AARS2, AASDHPPT, ABCA11P, ABCA7, ABCB8, ABCD4, ABHD17B, ABHD2, ABHD8, ABL1, ACAP2, ACOT8, ACTL6A, ACTN1, ACTN3, ACTR1A, ACTR2, ACTR6, ACYP1, ADAD2, ADGRF3, ADPRS, ADRM1,
AFG2B, AGFG2, AGPAT1, AIP, AK2, AK9, AKAP13, AKAP8, AKAP8L, AKTIP, ALG11, ALKBH5, ALKBH6, ALKBH7, AMD1, ANKHD1, ANKHD1-EIF4EBP3, ANKRD11, ANKRD16, ANKRD27, ANKRD30BL, ANKRD39, ANKRD54, ANP32A, ANP32E,
AP2A1, AP3M2, APOA2, APPL1, ARAF, ARHGAP19, ARHGAP19-SLIT1, ARHGEF1, ARHGEF10, ARID4B, ARL16, ARL4A, ARL5C, ARL6IP6, ARRDC4, ARVCF, ASB6, ASPM, ATAD2B, ATF7, ATF7IP2, ATP5F1B, ATP5IF1, ATP5MC2, ATP5PD,
ATP6AP1, ATP6V1D, ATP7B, ATPAF2, AZIN1, B9D1, BAIAP2, BAZ1B, BBS10, BBS12, BBX, BCAS3, BCL2L1, BCS1L, BFAR, BHLHE40, BICRA, BLOC1S3, BNIP3L, BPGM, BRINP2, BRIX1, BRPF3, BTD, BUB3,
BYSL, C1QTNF6, CACYBP, CALR, CAMTA1, CAND1, CANX, CAPSL, CBLB, CBX5, CCDC102A, CCDC137, CCDC159, CCDC61, CCDC8, CCDC90B, CCNF, CCNG1, CCNL2, CCT3, CCT7, CDC25C, CDCA2, CDCA3, CDIPT,
CDK12, CDK2AP2, CDK5R2, CDR2, CEBPG, CENPA, CENPM, CEP131, CEP152, CEP164, CEP44, CEP57, CEP68, CEP89, CETN3, CETN4P, CFL1, CHAF1A, CHD6, CHD8, CIPC, CIT, CKAP2L, CKS1B, CLASP1,
CLNS1A, CNNM2, CNOT1, CNOT12, CNOT3, CNOT8, CNPY3, CNST, CNTN1, COG8, COMMD5, COPA, COPE, COPG2, COPS3, COPS4, COPS8, COPS9, COPZ1, COQ7, COQ8B, COX17, COX6B1, COX7A2, CREB3,
CREB3L2, CREB3L3, CREB3L4, CRYZL1, CSE1L, CTPS1, CTTNBP2NL, CYB5A, CYB5R5, CYLD, CYP2R1, CYTH2, DALRD3, DAPK3, DAZAP2, DCAF11, DCAF15, DCAF4, DCAF7, DCAKD, DCTN4, DCUN1D4, DDA1, DDX24, DDX39A,
DDX46, DDX49, DDX50, DDX54, DEPDC5, DHX38, DHX8, DIAPH3, DLGAP5, DNAI3, DNAJB5, DNAJC14, DNAJC27, DNAJC27-AS1, DNAJC7, DNAL4, DNM2, DOLPP1, DPP3, DPP8, DPY19L3, DRC10, DRC12, DRC2, DRC3,
DROSHA, DUSP10, DUSP12, DYNLRB1, EEF1AKMT2, EFCAB11, EFNB2, EIF1, EIF2AK3, EIF2B2, EIF2S1, EIF3G, EIF4A1, EIF5, EIF5A, EIF6, ELAC1, ELAC2, ELAVL1, ELAVL2, ELMO2, ELP4, ENO1, ENO1-AS1, ENPP5,
ENSA, EPB41, EPHA7, EPM2AIP1, ERAP1, ERC2, ERCC1, ERCC2, ERGIC3, ERI3, ETF1, ETV5, EVI5L, EXOC4, F11R, FAM111B, FAM117A, FAM133B, FAM161A, FAM76A, FAM76B, FANCF, FANCM, FBH1, FBXO24,
FBXO5, FBXO8, FER, FGD6, FHIT, FICD, FIG4, FKBP14, FKBP3, FKBP8, FLAD1, FLII, FMNL3, FNBP4, FOXK2, FREM2, FRMD5, FRS3, FRYL, FUNDC1, FYN, G3BP1, GATAD2A, GATAD2B, GBA1LP,
GBF1, GET3, GGA1, GGCT, GGPS1, GLCCI1, GLCE, GLI4, GLRX5, GLS, GLS2, GNA12, GNAS-AS1, GOLIM4, GOLPH3L, GOT2, GPATCH4, GPR108, GPR137C, GPR158, GRK6, GRN, GRPEL1, GTF2IRD2B, GTF3C5,
GTPBP1, GUCY1B1, GYS1, H2AJ, H2AZ1, H2AZ2, HACL1, HARS1, HARS2, HBP1, HDAC4, HEMK1, HERC3, HEXIM2, HGS, HIBADH, HIF1AN, HIF3A, HINFP, HIP1, HIPK1, HLTF, HMGCS1, HNRNPA0, HNRNPA1,
HNRNPA1P10, HNRNPC, HNRNPD, HNRNPK, HNRNPL, HNRNPLL, HNRNPR, HNRNPUL1, HOMEZ, HOOK1, HRAS, HS3ST3B1, HSPA2, HSPA5, HSPB6, HYCC1, ID2, IDH3G, IER5L, IFI27L1, IFT27, IFT46, IGSF9B, IL11RA, IL6ST,
ILK, IMMP1L, INCENP, ING1, INHBE, INTS3, INTS4, IP6K1, ISOC2, ITFG2, ITPKC, ITSN1, IVD, IVNS1ABP, JAGN1, JPT1, JPT2, JRK, JUP, KANK3, KAT6B, KAT7, KATNAL2, KATNB1, KBTBD3,
KCNAB2, KCTD2, KCTD7, KCTD9, KDM1A, KDM3B, KDM4A, KDM4B, KDM6A, KHDRBS2, KHSRP, KIF1B, KIF24, KIFC2, KLF5, KLHL25, KMT5A, KMT5C, LAPTM4A, LAS1L, LCA5, LENG1, LETM2, LIN37, LINC00273,
LINC00339, LMAN2, LMBR1L, LMTK2, LNX2, LRCH4, LRRC28, LRRC45, LRRC47, LRRC56, LRRC59, LSM4, LTN1, MACO1, MACROD2, MAEA, MAF1, MAGI3, MAML1, MAN1A1, MANF, MAP3K11, MAP3K9, MAP4, MAP9,
MAPK7, MAPK9, MARCHF2, MARCHF3, MARS1, MAST4, MATCAP1, MBD2, MDC1, MDM4, MDP1, ME2, MEAK7, MECP2, MED19, MED20, MED25, MED29, MED30, MED4, MED7, MEF2D, MEGF8, MEGF9, METAP2,
METTL13, METTL18, MEX3C, MGAT2, MIA3, MIEF2, MIR191, MIR22HG, MIR3648-1, MIR425, MIR4258, MIR4442, MIR4479, MIR4519, MIR4638, MIR638, MIR658, MIR663A, MIR663B, MLH1, MLLT1, MMAB, MON1B, MPHOSPH8, MPND,
MPRIP, MPV17L2, MPZL1, MRPL12, MRPL18, MRPL28, MRPL34, MRPL37, MRPS10, MRPS12, MRPS2, MRPS33, MRTFA, MSANTD4, MSMO1, MTFR2, MTMR12, MTMR4, MTOR, MTR, MUS81, MVK, MXD1, MXD4, MYH10,
MYH14, MYH9, MZF1, NAIF1, NARF, NBR1, NCBP1, NCOA2, NCSTN, NDUFAB1, NDUFAF3, NDUFB7, NDUFS8, NECAP2, NEK4, NEK7, NEMP1, NET1, NF2, NFATC2IP, NFE2L1, NFIA, NGDN, NID2, NIP7,
NIPAL3, NKIRAS2, NLE1, NLK, NMT1, NOL6, NOL9, NOVA1, NPHP4, NR2C1, NR2C2, NR3C2, NRXN2, NUBP2, NUCB2, NUDT16, NUDT2, NUDT21, NUMB, NUP98, OGDH, OGFOD1, OIP5-AS1, ONECUT2, OPA3,
ORAI3, ORC2, ORC6, ORMDL1, ORMDL2, OSBP, OSBPL2, OSBPL3, OST4, OTUB2, OTUD5, OTULINL, OXSR1, P2RX6P, PABPC4, PABPN1, PACSIN2, PAF1, PAIP2B, PANK2, PARP6, PARS2, PASK, PAXBP1, PC,
PCBP2, PCDH10, PCNP, PCNT, PCNX3, PCP4L1, PCYOX1L, PDE6D, PDIA6, PDK2, PDP2, PDXP, PDZD7, PEF1, PER2, PFDN5, PGAP2, PGBD1, PGBD2, PGD, PGK1, PGK2, PGP, PHF14, PHF20,
PHPT1, PHTF2, PIGO, PIN1, PIWIL2, PJA2, PLAGL2, PLCL1, PLEKHA8, PLEKHH2, PLIN3, PLPBP, PLS3, PMF1, PMF1-BGLAP, PMS1, PNKD, PNN, PNPO, PODNL1, POFUT1, POLQ, POLR1D, POLR1H, POLR2C,
POLR2J4, POLR3A, POLR3C, POLR3K, POLRMT, PPFIBP1, PPIA, PPM1B, PPM1K, PPP1R3F, PPP1R7, PPP2R1A, PPP2R5A, PPP2R5E, PPP3CA, PPP6R3, PRADC1, PRDM7, PRICKLE4, PRKAB2, PRKACA, PRMT1, PRPF18, PRPF40A, PRPF8,
PRPSAP1, PRR11, PRR12, PRR13, PRR14L, PSAT1, PSCA, PSMA5, PSMB1, PSMB3, PSMB7, PSMD1, PSMD6, PTBP1, PTK2B, PTMA, PWWP2A, PYCR2, QARS, R3HCC1, R3HDM1, RAB11B, RAB2B, RAB39A, RAB3A,
RAB40B, RAB40C, RAB4B, RAB4B-EGLN2, RAB5B, RAB5C, RAB8A, RABGGTA, RAD1, RALGPS1, RANBP1, RBM14, RBM14-RBM4, RBM15, RBM25, RBM27, RBM39, RBM4, RBM42, RBM45, RBMX, RBX1, RCL1, RFWD3, RFX1,
RFX2, RGS9BP, RHOT2, RHPN1, RINT1, RMI1, RNF115, RNF13, RNF20, RNF216, RNF216P1, RNF34, RNF4, RNF5P1, RNF6, ROGDI, RPL10, RPL11, RPL18, RPL18A, RPL36A, RPL36A-HNRNPH2, RPL36AL, RPL37A, RPL41,
RPL7L1, RPLP0, RPN2, RPS20, RPS27L, RPS3A, RPS4X, RPS6KA5, RPS7, RPS9, RPUSD3, RRAGC, RRBP1, RRN3, RRN3P1, RRP8, RSBN1L, RSPH4A, RTN4, RTTN, RUFY2, RUMY1, RUMY2, RUVBL1, RUVBL2,
RWDD4, SAAL1, SAP30L, SAP30L-AS1, SARNP, SARS2, SAXO6, SBDSP1, SCAI, SCAMP2, SCAND2P, SCAND3, SCARNA13, SCARNA16, SCARNA2, SCYL3, SEC14L1, SEL1L, SELENOI, SEM1, SEPHS2, SETD5, SFN, SFPQ, SFXN3,
SFXN5, SH2B1, SH3GL1, SHARPIN, SHC1, SHKBP1, SIM1, SKA2, SLC25A19, SLC25A25, SLC25A28, SLC25A3, SLC25A42, SLC26A2, SLC27A1, SLC35A1, SLC39A1, SLC39A3, SLC41A1, SLC46A3, SLC9A1, SLFN5, SMAD2, SMARCD1, SMOC1,
SND1, SNHG10, SNHG11, SNHG20, SNORA48, SNORA50C, SNORA70, SNORA71D, SNORA71E, SNORD104, SNORD54, SNORD59A, SNORD60, SNORD61, SNRNP25, SNRPA, SNRPE, SNX32, SOCS5, SORT1, SP1, SP2, SP3, SPAG7, SPC24,
SPHK2, SPRYD3, SPSB3, SPTLC2, SRRM3, SSR4, SSRP1, STARD3NL, STARD7, STIP1, STK11, STK40, STOML1, STOML2, STT3A, STX5, STXBP5, STXBP5L, SUFU, SUN1, SWSAP1, SYS1, SYS1-DBNDD2, SYVN1, TAB1,
TARS1, TARS2, TAS1R1, TBC1D10B, TBC1D12, TBP, TBPL1, TCERG1, TCF3, TCP1, TDP1, TDRKH, TENT5B, TESK2, TEX261, TFB2M, THG1L, THOC1, TIAM1, TIGD7, TIMM10, TIPE1, TLN1, TLX2, TMCC2,
TMEM160, TMEM161A, TMEM170A, TMEM198B, TMEM205, TMEM38A, TMEM45A, TMEM53, TMEM60, TMEM9, TMEM94, TMTC4, TMX2, TMX2-CTNND1, TNPO2, TNRC6B, TOM1, TOM1L2, TOMM40, TOMM40L, TOP2A, TOP2B, TOX4, TPCN1, TPRG1L,
TPRN, TPX2, TRAF2, TRAF7, TRAFD1, TRAM1, TRAPPC11, TRAPPC6A, TRAPPC6B, TRIM32, TRIM35, TRIM41, TRIM52, TRIM68, TRIM9, TRIP10, TRIP11, TRMT10C, TRMT2A, TSPAN15, TSTD2, TTBK2, TTC23, TTC5, TTF2,
TTLL5, TUBB4B, TUFM, TULP3, TXNDC16, TXNL4B, TYW1B, UACA, UBE2C, UBE2J2, UBE2S, UBE2Z, UBP1, UBXN6, UGGT1, UGP2, UHRF1, UNG, UPRT, UQCRC2, USF3, USP16, USP5, UVRAG, VAMP1,
VCP, VEZT, VPS35, VPS4A, WASF2, WBP1, WBP11, WDR7, WDR70, WDR75, WDR81, WFS1, WHAMM, XPO1, XRCC3, XRN1, XTBD1, YBX1, YIF1A, YJU2, YLPM1, YPEL2, YTHDF2, YWHAQ, ZBED5,
ZBED8L, ZBTB20, ZBTB3, ZBTB7A, ZBTB7B, ZBTB8B, ZC3H10, ZC3H6, ZCCHC4, ZDHHC24, ZDHHC5, ZDHHC9, ZFP3, ZFP62, ZFTRAF1, ZFYVE21, ZKSCAN1, ZKSCAN3, ZKSCAN4, ZKSCAN5, ZKSCAN8, ZMYM2, ZMYM5, ZNF101, ZNF141,
ZNF142, ZNF143, ZNF148, ZNF16, ZNF174, ZNF197, ZNF202, ZNF211, ZNF22, ZNF23, ZNF250, ZNF251, ZNF252P, ZNF253, ZNF271P, ZNF3, ZNF35, ZNF394, ZNF418, ZNF430, ZNF436, ZNF445, ZNF493, ZNF496, ZNF497,
ZNF501, ZNF502, ZNF516, ZNF517, ZNF555, ZNF563, ZNF572, ZNF574, ZNF595, ZNF598, ZNF619, ZNF620, ZNF621, ZNF626, ZNF629, ZNF660, ZNF687, ZNF691, ZNF696, ZNF7, ZNF70, ZNF707, ZNF718, ZNF724, ZNF75A,
ZNF768, ZNF77, ZNF774, ZNF775, ZNF787, ZNF789, ZNF837, ZRANB3, ZSCAN12, ZSCAN16, ZSCAN20, ZSCAN21, ZSCAN23, ZSCAN25, ZSCAN26, ZSCAN30, ZSCAN32, ZSCAN9, ZSWIM1, ZSWIM3, ZSWIM4

Experiment (factor, cell type, genome): SP2 H1HESC HG19
